Gene set: ESRRA human
Species: Homo sapiens
Database: Enrichr library TRRUST Transcription Factors 2019
Set type: curated targets of a transcription factor
Resource: https://www.grnpedia.org/trrust/

Genes (9):
- NR2F1 (nuclear receptor subfamily 2 group F member 1)
- NR2F6 (nuclear receptor subfamily 2 group F member 6)
- SNAI1 (snail family transcriptional repressor 1)
- AHR (aryl hydrocarbon receptor)
- NRIP1 (nuclear receptor interacting protein 1)
- CYP19A1 (cytochrome P450 family 19 subfamily A member 1)
- DAP3 (death associated protein 3)
- SNAI2 (snail family transcriptional repressor 2)
- PNRC1 (proline rich nuclear receptor coactivator 1)
